Organism: Homo sapiens
Source: GenCC gene-disease validity submissions

Genes (1):
- SELENBP1 (selenium binding protein 1): limited (autosomal recessive, Ambry Genetics); moderate (autosomal recessive, ClinGen) PMID:23715323 PMID:29255262; strong (autosomal recessive, PanelApp Australia) PMID:29255262

Disease: extraoral halitosis due to methanethiol oxidase deficiency
Identifier: MONDO:0029144
